Organism: Homo sapiens
Source: Rat Genome Database disease ontology annotations
Evidence codes: IAGP association of genotype and phenotype

Genes annotated directly (3):
- CDKL5 (cyclin dependent kinase like 5): IAGP from ClinVar; IAGP from ClinVar PMID:15492925; IAGP from ClinVar PMID:15689447; 15 more
- MECP2 (methyl-CpG binding protein 2): IAGP from ClinVar PMID:11283202
- SMC1A (structural maintenance of chromosomes 1A): IAGP from ClinVar PMID:25741868

Disease: Rett Syndrome, Atypical
Identifier: DOID:9001325
Parent terms: is a Rett syndrome
